Gene list: E2F3
Species: Homo sapiens
Database: Harmonizome dataset Pathway Commons Protein-Protein Interactions
Description: E2F transcription factor 3. This gene encodes a member of a small family of transcription factors that function through binding of DP interaction partner proteins. The encoded protein recognizes a specific sequence motif in DNA and interacts directly with the retinoblastoma protein (pRB) to regulate the expression of genes involved in the cell cycle. Altered copy number and activity of this gene have been observed in a number of human cancers. There are pseudogenes for this gene on chromosomes 2 and 17. Alternative splicing results in multiple transcript variants. [provided by RefSeq, Mar 2013] (NCBI Entrez Gene Database, 1871)
Link: http://www.ncbi.nlm.nih.gov/gene/1871
Set type: interacting protein
Association: protein-protein associations from low-throughput or high-throughput protein-protein interaction data
Measurement: association by data aggregation

Genes (239):
ACADS ADGRF5 AFG3L2 AGPAT5 AHCTF1 AKAP8 ALB ALPI ARHGAP35 ARID1A ARNT2 ATAD2 ATAD3A ATF7 ATP1A1 ATP2A2 BCL11A BCL6 BIRC5 BRD8 CACNA1A CCDC9 CCNA1 CCNA2 CCNB1
CCND1 CCND2 CCND3 CCNE1 CDK1 CDK2 CDK3 CDK4 CDK6 CDKN1A CDKN1B CDKN2A CEBPZ CHEK1 CHEK2 CLASP1 CPT1A CREBBP CSMD1 CTNNA1 CTNNB1 DDB1 DDX21 DDX41 DDX6
DHCR7 DHX33 DHX9 DNAH9 DOCK8 DROSHA E2F1 EAPP EBF1 EEF1A1 EFTUD2 EHMT1 EIF2AK3 EIF4ENIF1 ELAVL1 ELF1 ENOX2 EPHB6 ERCC5 FHL2 FZR1 GPAM GPD2 GTPBP2 HADHA
HCFC1 HDAC1 HDAC4 HDAC5 HDAC9 HELLS HELZ2 HLTF HNF1A HNRNPU HSF4 HSPA5 HSPA6 HSPA9 IDI2 IMMT IMPA1 INTS3 INTS5 INTS6 ITGB1 JMY KAT2A KDM1A KDM2A
KIF13B KMT2B KMT2D KRT1 KRT14 KRT9 L3MBTL2 L3MBTL3 LBR LMNA LPAR2 LPAR4 LRPPRC LSM1 MAPK8IP3 MATR3 MCM4 MED23 MEF2C MGA MMP16 MSH2 MSH6 MT1G MTMR6
MYBBP1A MYBL2 MYO1B MYO1C MYO6 NAT10 NCAPG NCOR2 NDUFS1 NKRF NOC2L NOLC1 NOTCH3 NPLOC4 NUCLEOLIN NUMA1 NUP205 NUP93 NUP98 OLA1 OSBPL1A PANX3 PARP1 PARP12 PCDH9
PCLO PCNA PGAP1 PKIB PLPP3 PMM1 POLG POU2F3 PPARGC1A PRKDC PRR11 RAB13 RB1 RBL1 RBSN RFC1 RHOT1 RHOT2 RNF144A RPS27L RPS3 RYBP SAE1 SCD SEC61A1
SENP7 SFMBT1 SHOC2 SIN3A SLC16A3 SLC1A2 SLC25A10 SLC25A3 SLC25A4 SLC25A5 SLC25A6 SLC27A4 SLC2A1 SMARCA1 SMO SMPD4 SP1 SPEN SPI1 SPIB SPTLC2 SRA1 STT3A SUN2 TAF1
TBL1XR1 TBP TCERG1 TCF7L2 TEAD3 TECR TFDP1 TFDP2 TFE3 TFRC TMEM33 TNFRSF8 TNXB TP53RK TRAF3IP3 TRIB3 TRIM23 TRIM28 TRMT13 TRRAP UBA52 USF1 UTP6 UXT VPS72
WDR35 WNK1 WNK4 WNT16 WRN XRCC5 XRCC6 YY1 ZBED4 ZC3H11A ZMYND8 ZNF148 ZNF300 ZNF443
